# chromosome, centromeric region

Organism: Gallus gallus
Source: Gene Ontology annotations
Aspect: cellular component
Evidence codes: IBA biological aspect of ancestor; IEA electronic annotation; ISS sequence or structural similarity

The region of a chromosome that includes the centromeric DNA and associated proteins. In monocentric chromosomes, this region corresponds to a single area of the chromosome, whereas in holocentric chromosomes, it is evenly distributed along the chromosome.

Genes annotated directly (5):
- CBX3 (chromobox 3): part of, IEA
- A0A8V0XAB0: located in, IEA | part of, IEA
- INCENP (inner centromere protein): located in, ISS; IEA
- CENPV (centromere protein V): is active in, IEA
- HJURP (Holliday junction recognition protein): is active in, IBA

Genes annotated directly: located in, IEA (53):
- BIRC5 (baculoviral IAP repeat containing 5)
- C9orf78 (C9orf78 homolog)
- CBX1 (chromobox 1)
- CDC2L1 (cell division cycle 2-like 1 (PITSLRE proteins))
- CENPA (centromere protein A)
- CENPE (centromere protein E)
- CENPI (centromere protein I)
- CENPK (centromere protein K)
- CENPL (centromere protein L)
- CENPM (centromere protein M)
- CENPN (centromere protein N)
- CENPO (centromere protein O)
- CENPP (centromere protein P)
- CENPQ (centromere protein Q)
- CENPS (centromere protein S)
- CENPT (centromere protein T)
- CENPU (centromere protein U)
- CENPW (centromere protein W)
- CENPX (centromere protein X)
- CHD1 (chromodomain helicase DNA binding protein 1Z)
- CTCF (CCCTC-binding factor)
- DNMT3A (DNA methyltransferase 3 alpha)
- FBXO47 (F-box protein 47)
- FIRRM (FIGNL1 interacting regulator of recombination and mitosis)
- FMR1 (Fragile X messenger ribonucleoprotein 1)
- ITGB3BP (integrin subunit beta 3 binding protein)
- KAT7 (lysine acetyltransferase 7)
- LOC424111 (uncharacterized LOC424111)
- LOC768589 (baculoviral IAP repeat-containing protein 5.1-like)
- LUZP1 (leucine zipper protein 1)
- MAD2L1 (mitotic arrest deficient 2 like 1)
- MIS12 (MIS12, kinetochore complex component)
- NCAPD3 (non-SMC condensin II complex subunit D3)
- NSMCE1 (NSE1 homolog, SMC5-SMC6 complex component)
- PLK1 (polo like kinase 1)
- PPP2CA (protein phosphatase 2 catalytic subunit alpha)
- PPP2CB (protein phosphatase 2 catalytic subunit beta)
- RAD21 (RAD21 cohesin complex component)
- RCC2 (regulator of chromosome condensation 2)
- SGO1 (shugoshin 1)
- SGO2 (shugoshin 2)
- SMC1B (structural maintenance of chromosomes 1B)
- SMC3 (structural maintenance of chromosomes 3)
- SMC4 (structural maintenance of chromosomes 4)
- SMC6 (structural maintenance of chromosomes 6)
- SPC25 (SPC25, NDC80 kinetochore complex component)
- STAG1 (stromal antigen 1)
- STAG2 (stromal antigen 2)
- STAG3 (stromal antigen 3)
- SUV39H2 (suppressor of variegation 3-9 homolog 2)
- WAPL (WAPL cohesin release factor)
- ZNF330 (zinc finger protein 330)
- ZW10 (zw10 kinetochore protein)

Genes annotated directly: is active in, IBA | located in, IEA (10):
A0A8V1AD62, CDCA8, CDCA9, CENPF, LOC107057197, LOC121107213, LOC121107214, MIS18A, MIS18BP1, OIP5

Further genes annotated to more specific terms (102):
NUF2 HNRNPU CDT1 CEBPB PSEN1 PLK3 SKA2P1 PHF2 NUP133 XPO1 CENPH AURKB NUP85 DSN1 AHCTF1 BUB1 PRPF4B INCENPL HSF1 LOC776720 NCAPD2 SIN3A SS18L1 GPATCH11 DCTN1
SPOUT1 PSEN2 LOC121108481 SMARCA5 CENPC DYNC1LI1 FBXO28 BUB3 KIF18A ZNF276 APC CHMP2B LOC107053365 KNSTRN ESCO2 NUP107 TTK ANAPC16 NDE1 KNTC1 DYNC1I1 NEK2 MEAF6 CHMP4C MAD1L1
SPDL1 ZWILCH CHMP1B CHMP5 NCAPG NDC80 NDEL1 LRWD1 TP53BP1 HELLS SEH1L MTBP CBX5 DNMT1 BAZ1A ORC2 SKA3 CHMP2A ATRX KDM4C KAT2B KDM4B CHMP3 NUP98 PAFAH1B1
FBXW11 KDM4A RANGAP1 A0A8V0YA49 MEIKIN BUB1B PINX1 G2E3 CLASP2 NUP43 ZNF618 NSL1 H3-3B A0A8V1A0G1 TEX14 IKZF1 PLK2 DYNC1LI2 ZNF207 DCTN2 TPR SKA1 CHMP7 RASSF2 CHAMP1
BAZ1B TRAPPC12

Identifier: GO:0000775
Synonyms: centromere complex; chromosome, centric region
Parent terms: is a chromosomal region
Child terms with annotated genes: condensed chromosome, centromeric region (118); pericentric heterochromatin (20); chromosome, centromeric core domain (2)
